positive regulation of proteolysis
Homo sapiens, Gene Ontology annotations

Any process that activates or increases the frequency, rate or extent of the hydrolysis of a peptide bond or bonds within a protein.

Identifier: GO:0045862
Synonyms: positive regulation of peptidolysis; up regulation of proteolysis; up-regulation of proteolysis; upregulation of proteolysis
Parent terms: is a regulation of proteolysis; is a positive regulation of protein metabolic process
Regulates: positively regulates proteolysis
Child terms with annotated genes: positive regulation of peptidase activity (10); positive regulation of protein processing (26); positive regulation of membrane protein ectodomain proteolysis (15)
Aspect: biological process
Evidence codes: IBA biological aspect of ancestor; IDA direct assay; IEA electronic annotation; IMP mutant phenotype; ISS sequence or structural similarity

Genes annotated directly (18):
- STUB1 (STIP1 homology and U-box containing protein 1): involved in, IMP PMID:26634371; IBA
- TBC1D10A (TBC1 domain family member 10A): involved in, IDA PMID:18387192
- CASP8 (caspase 8): involved in, IDA PMID:18387192
- CFL1 (cofilin 1): involved in, IEA
- BAD (BCL2 associated agonist of cell death): involved in, IDA PMID:18387192
- TRIM32 (tripartite motif containing 32): involved in, IDA PMID:18632609
- CYFIP2 (cytoplasmic FMR1 interacting protein 2): involved in, IDA PMID:18387192
- FGFR4 (fibroblast growth factor receptor 4): involved in, IMP PMID:20798051
- FADD (Fas associated via death domain): involved in, IDA PMID:18387192
- CAPN3 (calpain 3): involved in, ISS; IEA
- AURKAIP1 (aurora kinase A interacting protein 1): acts upstream of or within, IDA PMID:12244051
- ASPH (aspartate beta-hydroxylase): involved in, IDA PMID:18387192
- BAK1 (BCL2 antagonist/killer 1): involved in, IDA PMID:18387192
- HDAC2 (histone deacetylase 2): involved in, IMP PMID:19041327
- PERP (p53 apoptosis effector related to PMP22): involved in, IDA PMID:18387192
- CLN6 (CLN6 transmembrane ER protein): involved in, IMP PMID:15010453
- OGT (O-linked N-acetylglucosamine (GlcNAc) transferase): involved in, IDA PMID:21285374
- IST1 (IST1 factor associated with ESCRT-III): involved in, IDA (has input CAPN7) PMID:20849418

Further genes annotated to more specific terms (50):
F12, CLEC3B, PACSIN3, ASTL, HPSE, MYH9, GSN, TNF, VSIR, PRELID1, FURIN, TNFRSF1B, BAG2, SEMG2, CCBE1, TANK, APP, ENO1, TNP2, KLKB1, GRN, ANXA2, HPN, SNX33, APOE,
GSK3B, PLGRKT, ANXA2P2, SEMG1, S100A10, IL1B, NRDC, RCN3, RHBDD1, SH3D19, SUFU, SNX9, NLRC4, TNP1, ANGPTL8, IFNG, PSENEN, PRSS22, ADRA2A, MELTF, NKD2, CR1, ADAM8, ADAM9, MMP14
